Organism: Rattus norvegicus
Source: miEAA, GO Annotations indirect mature

microRNAs (2):
rno-miR-24-3p, rno-miR-350

microRNA set: positive regulation of myotube differentiation (GO:0010831)
